Organism: Homo sapiens
Source: DSigDB
Evidence: PubChem bioassay activity

Targets (2):
- CFTR (CF transmembrane conductance regulator)
- AHR (aryl hydrocarbon receptor): AhR Potency (uM) 42.5813 uM; AhR Potency (uM) 48.5577 uM; Potency 55.7039 uM; Potency 61.1306 uM

Compound: 3,4-DICHLOROANILINE
